Organism: Danio rerio
Source: FishEnrichr library GO Biological Process GeneRIF
Set type: genes linked to the term through PubMed papers that mention both

Genes (16):
angptl3, cebpa, cnr1, cnr2, dre-mir-9-1, epas1b, fgl1, grna, id2a, leg1.1, mir145, psmd10, tbx2b, tp53, utp25, vegfaa

Gene set: regulation of hepatocyte proliferation (GO:2000345)
